Disease: immunodeficiency 25
Species: Rattus norvegicus
Database: Alliance of Genome Resources disease annotations
Description: A T cell deficiency characterized by decreased T cell counts, normal B cell counts, and eosinophilia that has material basis in homozygous or compound heterozygous mutation in the CD247 gene on chromosome 1q24.2.
Identifier: DOID:0111942
Synonyms: CD247-related disorder; IMD25; immunodeficiency due to defect in CD3-zeta
Parent terms: is a autosomal recessive disease; is a T cell deficiency
Evidence codes: IEA electronic annotation

Associated genes (1):
- Cd247 (Cd247 molecule): implicated via orthology, IEA based on CD247 (Hsa)
